GeneRIF Biological Term Annotations
Organism: Homo sapiens
Source: Harmonizome
Statements describing functions of genes distilled from biomedical publications

cleidocranial: MSX2, RUNX2
mir28: BCL6, LPP, MIR28, NFE2L2
pp65: IRF3, RELA, UBD, XPO1
phh3: H3-4, MKI67
k201: FKBP1B, RYR2
m18: CD4, CFH, CFHR1
syuiq5: AKT1, BNIP3, FOXO3, H2AX, TERF2
sensitisation: CASP8, CD14, FANCF, FOXP3, HLA-DPB1
glycinergic: GLRA1, GRIP1
thp: KNG1, OIT3, UMOD
ttf: EGFR, NKX2-1
deoxynucleotide: DNPH1, POLB, SAMHD1, SLC25A19
peo1: TWNK, OPA1, POLG, SLC25A4
mir4903p: CCND1, ERGIC3, MIR490
pku: PAH, PPARG, S100B
gastroenteritis: IL10, IL4, IL5, IL6, SCN1A, SCN1B
  A gastrointestinal system infectious disease that involves inflammation of the lining of the stomach and small and large intestines, which is caused by viruses, bacteria, or parasites. Chemicals and drugs also cause gastroenteritis. The symptoms include diarrhea, loss of appetite, nausea, vomiting, cramps, and discomfort in the abdomen. (Human Disease Ontology, DOID_2326)
mg53: ANXA1, CAV3, DYSF, PTK2, CAVIN1, TRIM72
reninangiotensinsystem: ACE, AGT, AGTR1
f1f0: ATP5F1E, ATP5PO, NR2F2
aeromonas: A2M, ALPI, ALPP, C5, ITGB4, RAC1
p41: ADD1, ARPC1B, EPB41, IFT57, INSIG1, SPTA1
mannosyltransferase: ALG1, ALG11, ALG3, PIGV
pjs: PTGS2, STK11
pghs: PTGS1, PTGS2
ndp: FZD4, NDP, NME1, NME2, NME5, NHERF1
  Norrie disease (pseudoglioma). This gene encodes a secreted protein with a cystein-knot motif that activates the Wnt/beta-catenin pathway. The protein forms disulfide-linked oligomers in the extracellular matrix. Mutations in this gene result in Norrie disease and X-linked exudative vitreoretinopathy. [provided by RefSeq, Feb 2009] (NCBI Entrez Gene Database, 4693)
triamcinolone: IL6, NR3C1, VEGFA
  A C21-steroid hormone that is 1,4-pregnadiene-3,20-dione carrying four hydroxy substituents at positions 11beta, 16alpha, 17alpha and 21 as well as a fluoro substituent at position 9. Used in the form of its 16,17-acetonide to treat various skin infections. (Chemical Entities of Biological Interest Ontology, CHEBI_9667)
sei1set: NME1, SERTAD1
tnp: CDH1, IP6K1
drb11602: HLA-DPB1, HLA-DRB1, HLA-DRB5
h10: GTF2B, H1-0
